Organism: Homo sapiens
Source: ChEA3 tissue library, upper GI
Content: genes co-expressed with the factor in samples of this tissue

Co-expressed genes (300):
METTL21A, AC073333.1, ADGRD2, MCF2L2, RASGRP3, GYG2P1, TRIM73, LOC102724594, LLPAC-136A2.1, MTND2P11, SOWAHD, RP11-395M19.1, RP11-504P24.5, SERPINA12, MCHR2, CD226, CDKL5, APELA, ACBD7, ETFBKMT, PCDHA4, RHBDL3, RP1L1, EIF4E, NDUFB1P2,
KIR3DX1, ZNF333, CYP46A1, SPINK9, SCD5, CFAP69, CA5A, RP11-462B18.1, ZNF37BP, RP11-727F15.14, ARL17A, MTCYBP14, MYO15A, ZNF471, ZNF300P1, AHI1, KCNA7, HLA-DQA1, KCNV1, ZBTB8B, ITK, AP002962.1, TSLIG3C, KCNE4, TPH2,
SLC35E3, CLEC2D, CYP1A2, ZNF774, RILPL1, RPS6KA5, RP11-290L1.4, RHEB, MOGAT3, NPAS3, C18ORF21, RP11-156G14.6, CASS4, CCL5, CTC-554D6.1, HCAR1, DNM3, SAG, ZC3H12D, MX2, GTF2H2, CLN3, CIRSR, GPR141, ORC6,
KYNU, AP4S1, SEC14L6, SLC25A30, RP1-296G17.3, ALPK1, AC073465.3, TNFRSF9, RNFT2, CTD-2521M24.4, TCTN1, PARP15, P2RX4, IGHVII-30-43, FCAR, CSMD1, MEFV, REL, HTN1, WDPCP, RP11-235D19.2, PABPC1P3, TTC7B, C2orf81, RFX1,
CLEC4C, FTO, OR7D2, OPRD1, NFX1, YWHAQP5, C5AR2, FBXO15, MGAT4C, MAB21L3, USHBP1, ZC3H11D, C15orf40, TCAF2, NTF3, CYB5R5, ACOT11, GNRHR2, RP11-749H20.3, RP11-111M22.2, XAF1, RPS2P45, C2CD3, RPL5P28, LRRC69,
TMEM91, RP11-307A17.2, AC026248.1, GPR137C, FRK, ZNF850, TRPV3, TMC2, DNAJC5G, MYCBPAP, NUGGC, FCRL5, SPTLC3, RBM20, SHISA9, CYSLTR1, SSTR2, SLC4A8, ZNF493, ZNF490, ZNF626, MIPOL1, L2HGDH, IL12RB1, PLEKHG2,
OPHN1, ZNF677, ZNF8, LRRC10, NSUN4, TRAPPC3L, RP11-382D8.5, CHAF1B, ELMO1, POU5F2, VNN3P, SLC26A8, SEPSECS, METTL4, TBC1D19, CCDC169, ADH4, C2orf92, NR1I3, CCDC144A, KLRD1, SPIB, DPF2, FAM228B, MTO1,
MMS22L, CACNG8, HOXA6, PRDM7, RFX4, USP49, LIN28A, SLC47A2, LPAL2, FSIP2, TMEM116, LILRA5, MS4A10, TPRXL, SPATA6L, ZDHHC15, ALG9, N4BP2L2, RP11-124L9.2, RPS6KL1, DACT3, KCNB2, P2RX7, ONECUT3, CNTNAP3B,
HINFP, SGK3, PLA2G12A, TMEM212, ATP8B3, FBXL20, ZNF793, NMUR1, MPV17L, CFAP74, CLN5, IZUMO1, KCNK3, ORC4, HERC2P5, ZNF569, PDE12, CFAP54, ZNF587P1, SLC7A14, AC009060.1, HERC2P8, ZNF225, APOC1, CHST12,
PRDM5, ACADL, NDUFB11, ZNF506, PGBD4, ASB3, RADX, PROSER3, RP11-106M7.4, CATSPERG, CNDP1, DDHD1, GLDN, TEX13C, PYURF, REXO1L1P, GRAMD4P3, SRD5A1, ADAM32, NDUFB6, ZNF382, MEIOC, HSP90AB7P, RP11-730A19.5, CPT1C,
SCAI, CSF2RA, RP5-961K14.2, TMEM45A, RPL27AP5, ZBTB25, SLC1A6, RP11-15G8.1, RP11-286N22.8, CCDC122, ZBTB8A, ZNF546, ZNF843, SFXN5, NOPCHAP1, ZSCAN30, RP4-682C21.2, DOC2A, HMGB1P41, PGM5P2, HELB, RPS7P14, ADGRV1, MMACHC, H3-3B,
SLC11A1, WTIP, RP11-820K3.2, RP11-108M9.5, NEIL3, ISCA2, ZNF556, PLEKHD1, NXNL2, NADK2, LILRA2, GOSR1, RAD51C, SYTL3, CDH18, SCAND1, HES1, HSP90AB2P, MTRFR, RNF125, RP11-624J6.2, CYP4F8, HYKK, ACSL6, ARHGAP28

Transcription factor: CTCFL (CCCTC-binding factor like)
